Compound: PD139252
Species: Homo sapiens
Database: Probes & Drugs

Targets (4):
- CAVIN4 (caveolae associated protein 4): covalent
- MURB: covalent
- MURD: covalent
- MURE: covalent
